Organism: Homo sapiens
Source: Harmonizome dataset COMPARTMENTS Text-mining Protein Localization Evidence Scores
Set type: cellular component
Association: protein-cellular component associations from automated text-mining of biomedical literature
Measurement: association by text-mining

Genes (23):
BARD1, BRCA1, UIMC1, UBE2W, UBE2E2, UBE2E3, MDC1, TRIM25, CCNA1, EPN1, UBD, CCNE1, H2AX, BRCA2, PRKN, NPM1, UBE2N, UBE2K, CUL1, ATM, RAG1, UBE2H, CBL

Set: brca1-bard1 complex
A heterodimeric complex comprising BRCA1 and BARD1, which possesses ubiquitin ligase activity and is involved in genome maintenance, possibly by functioning in surveillance for DNA damage. (Gene Ontology, GO_0031436)
